# dipeptidyl-peptidase activity (GO:0008239)

Organism: Caenorhabditis elegans
Source: WormEnrichr library GO Molecular Function 2018
Set type: genes annotated to a Gene Ontology molecular function

Genes (12):
pcp-5 C26B9.5 K12H4.7 F19C7.4 pcp-4 F19C7.2 pcp-2 F56F10.1 pcp-1 pcp-3 F28E10.5 dpt-1
